crm1independent
Homo sapiens, Harmonizome dataset GeneRIF Biological Term Annotations

Set type: biological term
Association: gene-biological term associations from literature-supported statements describing functions of genes
Measurement: association by literature curation

Genes (7):
DDX39B, ZNF467, XPO1, IPO7, APEX1, DDX39A, LMBRD1
